# VEGF family (VEGF)

Organism: Homo sapiens
Source: HGNC gene groups

Members (5):
PGF VEGFC VEGFB VEGFD VEGFA

Identifier: HGNC group 1267
Parent terms: subgroup of Receptor ligands
